Gene set: MYC CHIP PET EXPR UP
Species: Homo sapiens
Database: SignatureDB (Staudt laboratory)

Genes (405):
ABCD3, ABLIM1, ACACA, ACAT1, ACBD6, SDHAF3, ACOT7, ACP1, ACTN1, ADCK2, ADCY3, ADSL, AGBL5, AGPS, AIMP2, AK2, AK3, AKAP1, AMMECR1, AMN, ANAPC5, ANP32B, APEH, APP, APRT, ARHGAP6, ARIH2, ARL5A, ARL6IP6, ARPC5L, ASNS, ASS1, ATP1A1, ATP2A2, ATP5F1D, DPH6, BAG1, BCLAF1, BICD2, BMP7, BNIP3, BUB1, BUB1B, BUB3, RITA1, KICS2, DNAAF2, TICRR, ELP5, C19orf48P, AUNIP, COA7, ADISSP, GCFC2, FAM241A, NREP, MTURN, SAPCD2, C9orf40, CARNMT1, CAMKV, CAND1, CAPRIN1, CBS, CBX6, CCDC124, CCNE2, CCNJ, CCT5, CDC6, CDCA7, CDK12, CDK4, XTBD1, CEBPB, CENPK, CENPM, CEP76, COA4, CKS1B, CLN6, CLPTM1L, COCH, COMTD1, YBX3, CSE1L, KAT14, CTDSPL, CTPS1, CTSC, CYCS, DARS2, DCAF13, DCUN1D4, DDX1, DDX31, DDX51, DGCR6, DHODH, DHX15, DHX30, DHX37, DKC1, DNAJA3, DNAJB6, DNAJC12, DNAJC19, DNMT3B, DNTTIP2, DPH2, DPH5, DSG2, DVL1, EIF2B3, EIF3B, EIF3E, EIF3J, EMG1, ENO1, EXO1, EXOSC5, EXOSC7, FAH, FAIM, FAR2, FBXL6, FBXO31, FKBP11, GALNT2, GCN1, GCSH, GEMIN4, GEMIN5, GGCT, GGH, GLDC, GLRX2, GLRX3, GLUD1, GNG10, GOLIM4, GOLM1, GPHN, ADGRA3, GRPEL1, GRPEL2, GSPT1, GTF3A, GTF3C6, GTPBP10, GUF1, HAUS6, HDLBP, HIC2, HMGA1, HMGB1, HMGCR, JPT1, HNRNPA3, HNRNPAB, HNRNPF, HNRNPR, HNRNPU, HS2ST1, HSPA5, IARS1, IDH3B, IFRD2, IL17D, IMMP2L, IMPDH1, INTS10, IPO7, ISYNA1, KARS1, KCMF1, EMC1, KIF9, KPNA4, L2HGDH, LARP1B, CERS2, LDHA, LEF1, LEO1, ADGRL1, LRRC34, LRRC59, LSM11, NAA38, LSS, LTA4H, LYRM7, MANEAL, MATK, MAZ, MBNL1, MCM3, MCM4, MCMBP, METAP1, NTMT1, METTL8, MFNG, SLC33A2, MGST2, RIOX2, MIR17HG, MND1, PALS2, MRI1, MRPL1, MRPL21, MRPL23, MRPL32, MRPL37, MRPL39, MRPL48, MRPS18B, MRPS27, MRPS28, MRPS7, MSH2, MSTO1, MTAP, MTHFD1L, MTX2, MXI1, MYC, MYO1B, NAA25, NAE1, NAMPT, NANS, NARS2, NASP, NAT10, NUCLEOLIN, NCS1, NDUFB6, NHP2, NIN, NME1, NME4, NOL10, NOL11, NOL6, NOLC1, NOP58, NPDC1, NPHP4, NPM1, NPM3, NUP153, NUP155, OLA1, OXNAD1, PA2G4, PAFAH1B3, PAICS, PARL, PCCB, PDIA5, PELO, PFDN2, PGAM1, PGAP1, JADE1, PIGL, PLA2G12A, PLD6, PNO1, PNP, PNPO, POLR1B, POLR1E, POLR2I, POLR3E, POLR3G, POM121, PPA1, DESI2, PPRC1, PRCC, PRICKLE4, PRPF38B, PSMB5, PSMD12, PSMG1, PSPH, PTCD2, PTMA, PTP4A1, PUS7, PWP1, QSER1, QTRT1, RABGGTB, RAC3, RAD23A, RAD54L, RALA, RANGAP1, RAP1GDS1, RARS1, RBM14, RBMX, REEP4, RFT1, RPRD1A, RRP1, RRP1B, RUVBL1, SAE1, SAP30, SCAP, SCO2, ENTR1, SDF2L1, SDHA, SEPHS1, SEPTIN1, SERPINF1, SFPQ, SFXN4, SHMT1, SIGMAR1, SKA1, SKA3, SLC11A2, SLC16A1, SLC19A1, SLC25A13, SLC27A4, SLC2A4RG, SLC30A5, SLC35F2, SLC39A3, SLC39A8, SLC3A2, SLC7A5, SLC7A5P1, SMC2, MIEF1, SMYD2, SNRPB2, SNRPD1, SNX5, SORD, SOX12, SPATA13, SRP72, SRPRB, SSR3, ST7, STEAP3, STRA13, SUCLG2, SYNCRIP, SYNGR3, TAF1D, TBC1D4, TBCE, TEX2, TKT, TMEM135, TMEM147, TMEM167A, TMEM192, NDC1, TMX1, TOMM20, TOMM70, TRA2B, TRIP13, TRNT1, TSEN15, TSN, TTC3, TTF2, TXLNG, TXNRD1, U2AF1, UBE2C, UBE2K, UBQLN1, UBXN8, USP14, VDAC1, WARS2, WDR18, WDR4, WDR75, GET1, XPNPEP3, XPO4, XPO5, XPO6, YBX1, ZDHHC11, ZHX1, ZNF598, ZNF614, ZNF74, ZZZ3
